# Steroid Catabolic Process (GO:0006706)

Organism: Homo sapiens
Source: Enrichr library GO Biological Process 2026
Set type: genes annotated to a Gene Ontology biological process
Resource: http://www.geneontology.org/

Genes (15):
- CYP19A1 (cytochrome P450 family 19 subfamily A member 1)
- CYP1A1 (cytochrome P450 family 1 subfamily A member 1)
- CYP1A2 (cytochrome P450 family 1 subfamily A member 2)
- CYP1B1 (cytochrome P450 family 1 subfamily B member 1)
- CYP24A1 (cytochrome P450 family 24 subfamily A member 1)
- CYP27B1 (cytochrome P450 family 27 subfamily B member 1)
- CYP3A4 (cytochrome P450 family 3 subfamily A member 4)
- FGF23 (fibroblast growth factor 23)
- HSD11B1 (hydroxysteroid 11-beta dehydrogenase 1)
- HSD17B11 (hydroxysteroid 17-beta dehydrogenase 11)
- HSD17B6 (hydroxysteroid 17-beta dehydrogenase 6)
- SPP1 (secreted phosphoprotein 1)
- STS (steroid sulfatase)
- SULT1E1 (sulfotransferase family 1E member 1)
- YWHAH (tyrosine 3-monooxygenase/tryptophan 5-monooxygenase activation protein eta)
